Organism: Homo sapiens
Source: Rat Genome Database disease ontology annotations (part 3 of 3)
Further genes annotated only to more specific terms: 1788
Evidence codes: EXP inferred from experiment; IAGP association of genotype and phenotype; IDA direct assay; IEA electronic annotation; IEP expression pattern; IMP mutant phenotype; ISO sequence orthology

Genes annotated directly: IAGP from ClinVar, continued:
MBD6, MBIP, MBNL1, MBP, MBTD1, MBTPS1, MBTPS2, MCC, MCEE, MCM10, MCM2, MCM3, MCM3AP, MCM5, MCM6, MCM7, MCM9, MCMBP, MCMDC2, MCOLN1, MCOLN3, MCTP2, MCU, MDFIC, MDGA1,
MDGA2, MDH1B, MDM4, MDN1, ME1, ME2, ME3, MEAK7, MECR, MED13, MED13L, MED14, MED15, MED16, MED22, MED24, MED26, MED27, MED6, MEF2A, MEF2D, MEG3, MEGF6, MEI1, MEIKIN,
MEIS2, MELK, MELTF, MEP1A, MEP1B, MERTK, METAP1, METAP1D, METRNL, METTL1, METTL13, METTL17, METTL22, METTL5, METTL9, MFAP1, MFAP2, MFAP5, MFGE8, MFN1, MFSD11, MFSD12, MGA, MGAT1, MGAT4B,
MGAT4C, MGAT4D, MGAT5B, MGME1, MGRN1, MGST3, MIA2, MIA3, MIB1, MICA, MICAL2, MICAL3, MICALL2, MICB, MICU2, MICU3, MID1, MIDN, MIEN1, MIER2, MIMS1, MINDY2, MINDY3, MINK1, MINPP1,
MIPOL1, MIR550A3HG, MISO1, MITF, MIX23, MKI67, MKNK2, MKX, MLC1, MLF2, MLH3, MLKL, MLLT1, MLLT10, MLLT3, MLLT6, MLPH, MLST8, MLX, MMD, MMEL1, MMP1, MMP14, MMP15, MMP16,
MMP2, MMP8, MMRN2, MMS19, MOB1B, MOB3B, MOBP, MOCOS, MOG, MOK, MON1A, MON2, MORC1, MORC2, MORC3, MORF4L1, MORF4L2, MORN3, MORN4, MOSPD3, MOV10, MPDZ, MPHOSPH6, MPHOSPH8, MPHOSPH9,
MPIG6B, MPND, MPP1, MPP2, MPRIP, MPZ, MRE11, MREG, MRGBP, MRI1, MRNIP, MRO, MROH2B, MROH6, MROH8, MRPL13, MRPL28, MRPL37, MRPL48, MRPL49, MRPL52, MRPL55, MRPS14, MRPS21, MRPS27,
MRPS30, MRPS35, MRPS5, MRS2, MRTFB, MRTO4, MS4A12, MS4A14, MS4A4A, MS4A6A, MSANTD4, MSH2, MSH3, MSH4, MSI2, MSL1, MSL2, MSL3, MSN, MST1, MST1R, MTA1, MTA3, MTAP, MTCL2,
MTERF1, MTERF4, MTF2, MTFMT, MTHFD1L, MTIF2, MTM1, MTMR1, MTMR14, MTMR2, MTMR4, MTNAP1, MTO1, MTOR, MTPAP, MTREX, MTUS1, MTUS2, MTX1, MUC1, MUC16, MUC4, MUC5B, MUC6, MUSK,
MVB12A, MVK, MX1, MYBBP1A, MYBPC3, MYCBPAP, MYCN, MYEF2, MYH10, MYH13, MYH15, MYH9, MYL12A, MYL6, MYL7, MYLIP, MYLK4, MYO10, MYO15A, MYO15B, MYO16, MYO18A, MYO18B, MYO19, MYO1B,
MYO1C, MYO1D, MYO1E, MYO1F, MYO3A, MYO5A, MYO5B, MYO7A, MYO9A, MYO9B, MYOCD, MYOF, MYOM1, MYOM2, MYOM3, MYPN, MYPOP, MYRF, N4BP1, N4BP2, N4BP2L2, NAA15, NAA25, NAA30, NAA35,
NAA60, NAAA, NAALAD2, NAB1, NACA, NACAD, NACC1, NADK, NADSYN1, NAE1, NAGA, NAGPA, NALF1, NAMPT, NANOS3, NAP1L4, NAPB, NAPEPLD, NAPRT, NARS2, NASP, NAT1, NAT10, NATD1, NAV2,
NAV3, NBEAL1, NBEAL2, NBPF1, NBPF3, NBR1, NCALD, NCAM1, NCAM2, NCAPD3, NCAPG2, NCAPH2, NCBP1, NCCRP1, NCF1, NCF4, NCKAP1, NCKAP1L, NCKAP5, NCKIPSD, NCLN, NCOA1, NCOA2, NCOA3, NCOA4,
NCOR2, NCR1, NDC1, NDC80, NDE1, NDFIP1, NDOR1, NDRG2, NDRG3, NDST1, NDUFA1, NDUFA10, NDUFA5, NDUFA9, NDUFAF4, NDUFAF6, NDUFB10, NDUFS1, NDUFS7, NDUFV2, NEBL, NECAB1, NECAB2, NECTIN2, NEDD4,
NEDD4L, NEIL3, NEK1, NEK10, NEK11, NEK3, NEK4, NEK6, NEK7, NEK9, NELL2, NEMF, NEMP2, NEO1, NETO2, NEURL4, NFAM1, NFASC, NFAT5, NFATC1, NFATC4, NFIB, NFKB1, NFKBIB, NFKBID,
NFKBIL1, NFKBIZ, NFX1, NFYC, NGEF, NHEJ1, NHLRC3, NHP2, NHS, NIBAN1, NIBAN2, NIBAN3, NICN1, NICOL1, NID1, NID2, NIN, NINL, NIPSNAP3A, NIPSNAP3B, NKAIN4, NKAP, NKD1, NKX2-5, NLK,
NLN, NLRC3, NLRC5, NLRP1, NLRP12, NLRP14, NLRP2, NLRP3, NLRP8, NLRP9, NLRX1, NMD3, NME5, NME7, NME8, NME9, NMT1, NMT2, NMU, NOA1, NOAZFP, NOC3L, NOC4L, NOD2, NOL10,
NOL11, NOL3, NOL7, NOLC1, NOP10, NOP14, NOP53, NOP56, NOP58, NOS1AP, NOS2, NOTCH2, NOTCH3, NOTCH4, NOVA1, NOX4, NPC1L1, NPHP1, NPL, NPLOC4, NPM1, NPNT, NPR1, NPTN, NPTX2,
NQO1, NQO2, NR1D1, NR1D2, NR1H3, NR2C1, NR2C2, NR4A1, NRBP2, NRCAM, NRDC, NRF1, NRG1, NRG3, NRK, NRP2, NRXN1, NRXN2, NSD2, NSMAF, NSRP1, NSUN2, NSUN4, NSUN6, NSUN7,
NT5C2, NT5C3B, NT5DC1, NT5DC2, NTAQ1, NTM, NTNG1, NTNG2, NTRK1, NTRK2, NTRK3, NUB1, NUBP1, NUBPL, NUCLEOLIN, NUDCD1, NUDT1, NUDT6, NUDT8, NUDT9, NUFIP1, NUGGC, NUP107, NUP133, NUP155,
NUP160, NUP188, NUP210, NUP214, NUP35, NUP54, NUP58, NUP85, NUP98, NUTF2, NVL, NWD1, NXT1, OAZ1, OAZ2, OBI1, OBSCN, OBSL1, OCEL1, OCIAD2, ODAD2, ODF2, ODF2L, OFD1, OGA,
OGFOD3, OLA1, OLFML2A, OOEP, OPLAH, OPN1SW, OPRL1, OPTC, OPTN, OR2H1, OR51E2, ORAI2, ORAI3, ORC3, ORC4, ORC6, OSBP, OSBPL10, OSBPL1A, OSBPL3, OSBPL5, OSBPL8, OSCAR, OSGEP, OSMR,
OSTF1, OTC, OTOGL, OTOR, OTUB2, OTUD4, OTUD7B, OVCH2, OXA1L, OXCT1, OXR1, OXSR1, P2RX7, P3H3, P4HA1, P4HA2, P4HA3, PABPC1, PABPC1L, PABPC5, PACSIN1, PACSIN2, PACSIN3, PAEP, PAFAH2,
PAG1, PAK1, PAK1IP1, PAK4, PAK5, PALD1, PALLD, PALM3, PALS2, PAM, PAN3, PANK4, PANX1, PAPOLA, PAPOLG, PAPPA2, PAQR5, PARD3, PARD3B, PARD6B, PARG, PARK7, PARN, PARP10, PARP14,
PARP15, PARP4, PARP6, PARP8, PARP9, PARPBP, PATJ, PATL1, PATL2, PAX6, PAXIP1, PBK, PBRM1, PBX1, PBX2, PBXIP1, PCARE, PCCA, PCDH11X, PCDH18, PCDH7, PCGF1, PCGF2, PCGF6, PCID2,
PCIF1, PCM1, PCMT1, PCMTD1, PCNT, PCNX1, PCNX2, PCNX3, PCNX4, PCSK5, PCSK6, PCYOX1L, PDCD1, PDCD2L, PDCD5, PDCD6IP, PDE2A, PDE3B, PDE4A, PDE4B, PDE4DIP, PDE6B, PDGFC, PDGFRL, PDIA2,
PDIA4, PDIA5, PDIK1L, PDK1, PDLIM5, PDLIM7, PDPN, PDS5A, PDS5B, PDSS1, PDXDC1, PDXK, PDZD2, PDZD4, PDZD7, PDZRN3, PEAK3, PEAR1, PEPD, PER1, PER3, PES1, PEX26, PFDN4, PFDN5,
PFKFB2, PFKFB3, PFKP, PGAP6, PGBD1, PGM1, PGM3, PGM5, PHACTR2, PHAF1, PHAX, PHB1, PHC1, PHEX, PHF1, PHF14, PHF19, PHF2, PHF20L1, PHF21B, PHF23, PHF24, PHF3, PHF7, PHF8,
PHLDB1, PHLPP1, PHOSPHO1, PHRF1, PHTF1, PHTF2, PHYHD1, PI15, PI4KA, PIAS1, PIAS4, PIBF1, PICALM, PIERCE1, PIEZO2, PIF1, PIGB, PIGN, PIGS, PIGU, PIGV, PIH1D2, PIK3AP1, PIK3C2B, PIK3CG,
PIK3R1, PIK3R2, PIK3R4, PIK3R5, PIK3R6, PILRA, PIM2, PIMREG, PIN4, PINX1, PIP4K2A, PIP4K2C, PIP4P1, PIP4P2, PIP5K1A, PIP5K1B, PITPNM1, PITRM1, PKD1L2, PKD1L3, PKD2, PKIB, PKLR, PKM, PKN1,
PKN2, PKN3, PKNOX1, PKP3, PKP4, PLA2G3, PLA2G5, PLA2G6, PLAC9, PLAGL1, PLAGL2, PLB1, PLBD1, PLBD2, PLCB1, PLCB3, PLCD3, PLCD4, PLCE1, PLCG1, PLCH1, PLCH2, PLCXD3, PLD1, PLD4,
PLD6, PLEC, PLEKHA1, PLEKHA4, PLEKHA5, PLEKHA6, PLEKHA7, PLEKHA8, PLEKHB1, PLEKHB2, PLEKHF1, PLEKHG1, PLEKHG2, PLEKHG4, PLEKHG4B, PLEKHG7, PLEKHH2, PLEKHM3, PLEKHN1, PLG, PLIN2, PLIN3, PLIN5, PLK4, PLK5,
PLPP2, PLPPR3, PLRG1, PLS1, PLXDC1, PLXNA1, PLXNA2, PLXNA3, PLXNA4, PLXNB1, PLXNB2, PLXNB3, PLXNC1, PMEPA1, PMFBP1, PML, PMPCB, PNN, PNPLA4, PNPLA7, POC1A, POC5, PODXL2, POFUT2, POGLUT3,
POLA2, POLD2, POLDIP3, POLH, POLI, POLM, POLN, POLR1A, POLR1D, POLR2B, POLR2E, POLR3B, POLR3H, POLRMT, POM121, POMP, POMT2, POP1, POP4, POU2F1, PPA1, PPARA, PPARGC1B, PPCDC, PPEF1,
PPFIA1, PPFIA2, PPFIA4, PPFIBP2, PPHLN1, PPIE, PPIF, PPIG, PPIL2, PPIL3, PPIL4, PPIP5K2, PPL, PPM1A, PPM1B, PPM1D, PPM1K, PPM1N, PPME1, PPOX, PPP1CB, PPP1R10, PPP1R12B, PPP1R16A, PPP1R18,
PPP1R2, PPP1R21, PPP1R36, PPP1R37, PPP1R3B, PPP1R9A, PPP2R1A, PPP2R1B, PPP2R2B, PPP2R2C, PPP2R3B, PPP2R5A, PPP2R5C, PPP2R5D, PPP2R5E, PPP3CA, PPP3CC, PPP4R2, PPP4R4, PPP6R1, PPP6R2, PPP6R3, PPRC1, PPTC7, PRADC1,
PRAG1, PRB4, PRC1, PRDM1, PRDM11, PRDM15, PRDM5, PRDX4, PREB, PRELID1, PRELID2, PREX1, PREX2, PRG2, PRG4, PRIM2, PRKAA1, PRKAB1, PRKAB2, PRKAR1A, PRKCE, PRKCH, PRKCI, PRKCQ, PRKDC,
PRKG2, PRKN, PRMT2, PRMT3, PRMT8, PROC, PRODH, PROM1, PROM2, PROSER3, PROX2, PRP4K, PRPF18, PRPF19, PRPF40B, PRPF6, PRPS2, PRPSAP1, PRPSAP2, PRR12, PRR14, PRR34, PRR36, PRRC1, PRRC2B,
PRRC2C, PRRT4, PRSS12, PRSS21, PRSS35, PRSS53, PRSS57, PRUNE2, PRXL2A, PRXL2B, PSAP, PSCA, PSD4, PSEN1, PSEN2, PSG11, PSG3, PSIP1, PSMA5, PSMB2, PSMB8, PSMD1, PSMD10, PSMD12, PSMD3,
PSMD6, PSME1, PSME2, PSME4, PSPH, PSTK, PSTPIP1, PSTPIP2, PTAR1, PTBP2, PTCD3, PTCH1, PTCH2, PTCHD1, PTDSS1, PTER, PTGDS, PTGFR, PTGFRN, PTGIS, PTGR2, PTHLH, PTK2B, PTK6, PTK7,
PTN, PTP4A2, PTP4A3, PTPA, PTPN1, PTPN11, PTPN12, PTPN13, PTPN18, PTPN2, PTPN23, PTPN4, PTPN7, PTPN9, PTPRA, PTPRC, PTPRD, PTPRE, PTPRF, PTPRH, PTPRJ, PTPRK, PTPRM, PTPRN, PTPRN2,
PTPRR, PTPRZ1, PTTG1, PTTG1IP, PUM3, PUS1, PUS10, PUS7, PUS7L, PUSL1, PVR, PWP2, PWWP3A, PXDNL, PXN, PXYLP1, PYGB, PYROXD2, QKI, QPCTL, QRICH2, QSOX1, QTRT1, QTRT2, R3HCC1L,
RAB11A, RAB11FIP1, RAB11FIP3, RAB12, RAB13, RAB14, RAB17, RAB18, RAB23, RAB27A, RAB28, RAB2B, RAB30, RAB31, RAB35, RAB37, RAB39A, RAB3IL1, RAB3IP, RAB40C, RAB42, RAB5B, RAB6A, RAB6B, RABEP1,
RABGAP1, RABGGTA, RABGGTB, RABL3, RAC1, RAC2, RACGAP1, RAD17, RAD18, RAD23A, RAD23B, RAD50, RAD52, RAD54B, RAD54L, RADIL, RAI1, RAI14, RALA, RALGAPA1, RALGAPA2, RALGAPB, RALGPS2, RANBP17, RANBP2,
RANBP3, RANBP6, RANBP9, RAP1B, RAP1GAP, RAP1GAP2, RAP1GDS1, RAP2C, RAPGEF1, RAPGEF2, RAPGEF4, RAPGEF5, RAPGEF6, RARA, RARB, RARG, RARS1, RARS2, RASA2, RASA3, RASAL2-AS1, RASEF, RASGEF1B, RASGRP3, RASIP1,
RASSF3, RASSF4, RAVER1, RBBP5, RBBP6, RBBP8, RBFA, RBL2, RBM12B, RBM19, RBM20, RBM23, RBM24, RBM25, RBM26, RBM33, RBM34, RBM39, RBM41, RBM45, RBM46, RBM47, RBM48, RBMS3, RBPMS,
RBSN, RC3H1, RC3H2, RCBTB2, RCC2, RCCD1, RCE1, RCHY1, RCL1, RCN2, RCOR1, RCOR2, RCOR3, RDH13, RDM1, RECK, RECQL, RECQL5, REEP2, REEP4, REL, RELA, RELCH, RELL1, RELN,
REPS2, RER1, RERE, RET, RETSAT, REV1, REX1BD, REXO1, REXO2, REXO4, REXO5, RFNG, RFPL4AL1, RFT1, RFWD3, RFX1, RFX2, RFX3, RFX8, RFXANK, RGL2, RGL3, RGL4, RGMB, RGS10,
RGS11, RGS12, RGS13, RGS14, RGS2, RGS20, RGS22, RGS7, RGS9, RGSL1, RHBDD2, RHBDD3, RHBDF1, RHEBL1, RHEX, RHOA, RHOJ, RHOT1, RHOT2, RHPN1, RIC1, RIC8A, RICTOR, RIF1, RIGI,
RILPL2, RIMBP2, RIMOC1, RIN3, RING1, RINL, RIOK1, RIOK2, RIPK2, RIPK3, RIT2, RLF, RMDN2, RMND1, RMND5A, RMND5B, RND3, RNF10, RNF112, RNF114, RNF121, RNF126, RNF135, RNF138, RNF144A,
RNF144B, RNF145, RNF151, RNF157, RNF168, RNF169, RNF17, RNF181, RNF185, RNF214, RNF215, RNF216, RNF217, RNF217-AS1, RNF39, RNF44, RNFT1, RNGTT, RNH1, RNLS, RNPEP, RNPS1, ROBO2, ROBO4, ROCK1,
ROCK2, ROR1, RPA1, RPA2, RPAP1, RPE, RPGRIP1, RPGRIP1L, RPH3A, RPH3AL, RPL18A, RPL22L1, RPL8, RPP40, RPS11, RPS19, RPS2, RPS25, RPS4X, RPS5, RPS6KA2, RPS6KA3, RPS6KA4, RPS6KA5, RPS6KA6,
RPS6KB2, RPS6KL1, RPSA, RPTOR, RPUSD1, RPUSD3, RRAGB, RRAGD, RRBP1, RREB1, RRH, RRM1, RRM2B, RRP8, RSAD2, RSPH3, RSU1, RTCA, RTKN2, RTN3, RTN4IP1, RTTN, RUBCNL, RUNDC1, RUNDC3A,
RUNDC3B, RUNX1T1, RUSC1, RUSC2, RUSF1, RUVBL2, RWDD2B, RXFP1, RXRA, RXRG, RYR1, RYR3, S100PBP, SACM1L, SACS, SAFB, SAFB2, SAMD10, SAMD13, SAMD14, SAMM50, SAP130, SAP30BP, SARDH, SARNP,
SARS2, SART3, SASH1, SATB2, SAXO4, SAXO6, SBDS, SBF2, SBK1, SBNO1, SBNO2, SBSN, SC5D, SCAF11, SCAF4, SCAF8, SCAMP1, SCAP, SCAPER, SCARA3, SCARB2, SCARF1, SCCPDH, SCEL, SCG3,
SCMH1, SCN4A, SCN5A, SCN7A, SCN8A, SCRIB, SCRN1, SCRN2, SCRN3, SCRT1, SCYL2, SDC4, SDCCAG8, SDHA, SDHAF2, SDHB, SDK1, SDK2, SDSL, SEC14L1, SEC16A, SEC22C, SEC23A, SEC23B, SEC23IP,
SEC24A, SEC24B, SEC24C, SEC31A, SEC31B, SEC61A1, SEC61A2, SECISBP2, SEH1L, SEL1L, SEL1L2, SELENBP1, SELENOI, SELP, SEMA3A, SEMA3B, SEMA3C, SEMA3F, SEMA4C, SEMA4D, SEMA4F, SEMA6A, SEMA7A, SENP2, SENP5,
SEPSECS, SEPTIN2, SEPTIN3, SEPTIN7, SEPTIN9, SERBP1, SERHL2, SERINC1, SERINC2, SERINC3, SERP1, SERPINB1, SERPINB3, SERPINB5, SERPINF1, SERPINF2, SERTAD2, SERTAD4, SERTAD4-AS1, SERTM1, SESN3, SESTD1, SET, SETD1A, SETD3,
SETD4, SETD5, SETD9, SETX, SEZ6L, SF3A3, SF3B2, SF3B3, SFI1, SFMBT1, SFMBT2, SFRP4, SFXN3, SFXN4, SFXN5, SGCB, SGIP1, SGO1, SGO2, SGPL1, SGSM1, SGSM2, SGSM3, SH2B2, SH2D1B,
SH2D4A, SH2D4B, SH2D5, SH3BGRL2, SH3BP4, SH3D19, SH3GL1, SH3GL2, SH3GL3, SH3GLB2, SH3KBP1, SH3PXD2A, SH3PXD2B, SH3RF1, SH3TC1, SHANK1, SHANK2, SHARPIN, SHC3, SHCBP1, SHF, SHISA5, SHMT1, SHMT2, SHOC1,
SHOX2, SHPRH, SHROOM2, SIDT2, SIGLEC10-AS1, SIGLEC12, SIK3, SIM1, SIMC1, SIN3A, SIN3B, SIPA1, SIPA1L1, SIPA1L3, SIRAL2, SIRPB1, SIRT1, SKA1, SKAP2, SKIC2, SKIC8, SKIL, SLAIN1, SLAMF1, SLAMF6,
SLC10A7, SLC11A2, SLC12A1, SLC12A4, SLC12A6, SLC12A7, SLC12A8, SLC12A9, SLC15A4, SLC15A5, SLC16A10, SLC16A13, SLC16A2, SLC16A8, SLC17A6, SLC17A9, SLC18A2, SLC19A1, SLC1A1, SLC1A5, SLC1A6, SLC20A2, SLC23A1, SLC23A2, SLC24A3,
SLC25A10, SLC25A13, SLC25A17, SLC25A18, SLC25A20, SLC25A25, SLC25A26, SLC25A27, SLC25A28, SLC25A30, SLC25A32, SLC25A33, SLC25A36, SLC25A38, SLC25A41, SLC25A42, SLC26A11, SLC26A8, SLC27A3, SLC27A4, SLC28A1, SLC29A3, SLC29A4, SLC2A11, SLC2A4,
SLC2A5, SLC2A7, SLC2A8, SLC30A5, SLC30A7, SLC30A9, SLC35A1, SLC35A5, SLC35B4, SLC35D4, SLC35E3, SLC35E4, SLC35F3, SLC35F4, SLC36A1, SLC36A4, SLC37A1, SLC37A2, SLC37A4, SLC38A12, SLC38A6, SLC38A8, SLC38A9, SLC39A10, SLC39A11,
SLC39A12, SLC39A6, SLC41A2, SLC43A2, SLC44A1, SLC44A2, SLC44A3, SLC45A4, SLC47A1, SLC4A11, SLC4A1AP, SLC4A2, SLC4A7, SLC4A8, SLC50A1, SLC52A2, SLC5A6, SLC5A9, SLC60A1, SLC60A2, SLC66A1, SLC66A2, SLC67A1, SLC68A1, SLC6A11,
SLC6A12, SLC6A15, SLC6A17, SLC6A4, SLC6A6, SLC71A1, SLC71A2, SLC7A10, SLC7A2, SLC7A8, SLC8A1, SLC8A3, SLC9A3, SLC9A5, SLC9A7, SLC9A8, SLC9A9, SLC9B1, SLC9C1, SLC9C2, SLC9D1, SLCO4A1, SLCO4C1, SLCO6A1, SLF1,
SLFN13, SLIT1, SLIT2, SLIT3, SLITRK4, SLK, SLTM, SLU7, SLX9, SMAD1, SMAD2, SMAD6, SMARCA1, SMARCAD1, SMARCAL1, SMARCC1, SMARCC2, SMARCD2, SMC1A, SMC1B, SMC2, SMC5, SMC6, SMCHD1, SMCR8,
SMDT1, SMG1, SMG5, SMG6, SMG9, SMIM43, SMIM45, SMIM7, SMLR1, SMOC1, SMOC2, SMPD2, SMPD4, SMPDL3A, SMPX, SMS, SMTN, SMURF2, SMYD3, SNAP23, SNAP91, SNAPC5, SNCAIP, SND1, SNHG1,
SNHG11, SNHG28, SNHG32, SNHG5, SNHG7, SNN, SNRNP25, SNRNP40, SNRPF, SNTB1, SNTB2, SNUPN, SNX1, SNX11, SNX12, SNX13, SNX16, SNX17, SNX19, SNX21, SNX24, SNX25, SNX29, SNX30, SNX31,
SNX4, SNX6, SNX7, SNX9, SOCS4, SON, SORBS1, SORBS3, SORCS1, SORCS2, SORCS3, SORL1, SORT1, SOS2, SOX5, SOX9, SP100, SP140, SP140L, SP3, SPAG1, SPAG17, SPAST, SPATA2, SPATA20,
SPATA4, SPATA6L, SPATS2L, SPC25, SPCS1, SPCS2, SPDYE3, SPEF2, SPG11, SPHK2, SPINDOC, SPINK5, SPINK6, SPMAP2, SPMIP11, SPMIP2, SPMIP4, SPMIP7, SPN, SPOCK1, SPOPL, SPPL3, SPRED1, SPRING1, SPRR1B,
SPRYD3, SPRYD7, SPSB1, SPTA1, SPTB, SPTBN1, SPTBN4, SPTBN5, SPTLC1, SPTLC2, SQLE, SRBD1, SRC, SRCAP, SRCIN1, SREK1, SRFBP1, SRGAP1, SRI, SRL, SRP19, SRP68, SRP72, SRP9, SRPK1,
SRPK2, SRPRA, SRPX2, SRR, SRRM2, SRRM4, SRRT, SRSF2, SRSF3, SRSF4, SRSF5, SRSF6, SSB, SSBP2, SSBP3, SSC5D, SSH1, SSH3, SSNA1, SSR1, SSU72, SSX2IP, ST13, ST14, ST3GAL3,
ST3GAL6, ST3GAL6-AS1, ST7L, ST8SIA4, ST8SIA6, STAB1, STAC, STAC2, STAG1, STAG2, STAG3, STAG3L5P-PVRIG2P-PILRB, STAMBP, STAP2, STARD3, STARD9, STAT1, STAT4, STAT5A, STAT6, STAU2, STK10, STK11IP, STK16, STK17B,
STK25, STK3, STK31, STK32C, STK33, STK36, STK38, STK38L, STKLD1, STOX2, STRADA, STRADB, STRAP, STRBP, STRIP1, STRN, STRN4, STS, STT3B, STX3, STX7, STX8, STXBP3, STYX, SUCLA2,
SUCLG2, SUGP2, SUGT1, SULF1, SULF2, SULT1A1, SULT1A2, SUMF1, SUMF2, SUMO1, SUN1, SUN2, SUN5, SUPT3H, SUPT5H, SUPT6H, SUPT7L, SUPV3L1, SUSD2, SUZ12, SVBP, SVEP1, SVIL, SWI5, SYBU,
SYCE3, SYCP2L, SYDE2, SYK, SYMPK, SYN1, SYN2, SYNDIG1, SYNE2, SYNE3, SYNJ1, SYNJ2, SYNM, SYNPO, SYPL2, SYT1, SYT11, SYT13, SYT17, SYT3, SYT6, SYTL3, SYTL4, SYTL5, SZRD1,
TAB1, TAB2, TACC1, TACC2, TACR2, TADA2A, TAF1, TAF1A, TAF1C, TAF2, TAF4B, TAF7L, TAF8, TAFA4, TAFAZZIN, TAGLN, TANC1, TANC2, TANGO6, TAOK2, TAOK3, TAP1, TAP2, TAPBPL, TAPT1-AS1,
TARBP1, TARDBP, TARS1, TARS2, TARS3, TAS1R1, TASOR, TASOR2, TASP1, TATDN2, TATDN3, TBATA, TBC1D1, TBC1D10C, TBC1D14, TBC1D15, TBC1D16, TBC1D2, TBC1D25, TBC1D28, TBC1D2B, TBC1D31, TBC1D32, TBC1D4, TBC1D5,
TBC1D8, TBCD, TBCK, TBL1X, TBL3, TBX15, TBX18, TBX19, TCAIM, TCEA2, TCEAL3, TCERG1, TCF12, TCF20, TCF25, TCF3, TCF7L1, TCF7L2, TCHP, TCOF1, TCP1, TCP11, TCP11L2, TDG, TDO2,
TDRD10, TDRD3, TDRD5, TDRD7, TDRD9, TEAD1, TEAD2, TEAD3, TECPR1, TECR, TEDC1, TEK, TEKT2, TENM2, TENM4, TENT2, TENT5C, TEP1, TESK1, TESMIN, TET1, TET2, TET3, TEX10, TEX101,
TEX14, TEX264, TEX38, TEX9, TF, TFAP2C, TFAP2E, TFB2M, TFCP2L1, TFDP1, TFDP2, TFE3, TFEB, TFPT, TG, TGFB1I1, TGFBI, TGFBR1, TGFBR3, TGFBRAP1, THADA, THAP2, THAP3, THAP5, THAP7,
THBS1, THBS2, THNSL2, THOC3, THOC5, THRA, THRAP3, THRB, THUMPD3, TIA1, TIAL1, TIAM1, TIAM2, TICRR, TIMCC, TIMELESS, TIMM17A, TIMM44, TIMP2, TIPARP, TJP1, TJP2, TK1, TKFC, TLE1,
TLE2, TLK1, TLL1, TLL2, TLN1, TLN2, TLR2, TM2D1, TM7SF3, TM9SF2, TMBIM6, TMC4, TMC5, TMC7, TMC8, TMCC1, TMCO1, TMCO2, TMCO4, TMCO6, TMED5, TMED6, TMEM106B, TMEM106C, TMEM116,
TMEM123, TMEM126B, TMEM131, TMEM131L, TMEM132C, TMEM132D, TMEM135, TMEM138, TMEM161A, TMEM161B, TMEM167A, TMEM170A, TMEM170B, TMEM175, TMEM176A, TMEM192, TMEM200A, TMEM201, TMEM208, TMEM214, TMEM216, TMEM219, TMEM220, TMEM222, TMEM230,
TMEM242, TMEM243, TMEM244, TMEM260, TMEM33, TMEM39A, TMEM43, TMEM45B, TMEM50B, TMEM59L, TMEM60, TMEM62, TMEM63A, TMEM63B, TMEM64, TMEM87B, TMEM8B, TMEM91, TMEM92, TMEM94, TMEM9B, TMLHE, TMOD1, TMPRSS2, TMPRSS9,
TMTC1, TMTC3, TMX3, TNC, TNFAIP1, TNFRSF10A, TNFRSF10C, TNFRSF10D, TNFRSF11A, TNFRSF14-AS1, TNFRSF25, TNFRSF9, TNIK, TNK1, TNN, TNPO1, TNPO2, TNPO3, TNRC18, TNRC6B, TNS3, TOB2, TOGARAM1, TOLLIP, TOM1,
TOM1L1, TOM1L2, TOMM22, TOMM34, TOMM40, TOMM70, TONSL, TOP1, TOP2B, TOP3A, TOPORS, TOR1A, TOR1AIP2, TP53BP1, TP53I13, TPCN1, TPCN2, TPD52L2, TPK1, TPP1, TPP2, TPPP3, TPRG1, TPSG1, TPTE,
TPTE2, TRA2A, TRA2B, TRAF3, TRAF5, TRAIP, TRAK1, TRANK1, TRAPPC12, TRAPPC14, TRAPPC3, TRAPPC4, TRAPPC6B, TRAPPC8, TRAPPC9, TREH, TREM2, TRERF1, TRIB1, TRIM16, TRIM23, TRIM24, TRIM25, TRIM35, TRIM38,
TRIM41, TRIM46, TRIM47, TRIM5, TRIM58, TRIM65, TRIM68, TRIM72, TRIO, TRIP12, TRIP13, TRIP6, TRIQK, TRIT1, TRMT2A, TRMT2B, TRMT44, TRMT5, TRMT6, TRMT61B, TRNT1, TROAP, TRPA1, TRPC1, TRPC4AP,
TRPM2, TRPM3, TRPM4, TRPM6, TRPM7, TRPS1, TRPT1, TRPV1, TRPV2, TRPV3, TRRAP, TSACC, TSC1, TSEN34, TSG101, TSGA10, TSHZ1, TSKS, TSN, TSNARE1, TSPAN11, TSPAN15, TSPAN16, TSPAN17, TSPAN18,
TSPAN32, TSPAN33, TSPAN4, TSPAN7, TSPO, TSPO2, TTBK2, TTC13, TTC17, TTC21A, TTC23L, TTC28, TTC3, TTC39B, TTC39C, TTC7A, TTF2, TTI1, TTK, TTLL1, TTLL12, TTLL4, TTLL5, TTLL9, TTYH3,
TUBD1, TUBG1, TUBGCP2, TUBGCP3, TUBGCP5, TUBGCP6, TUFM, TUFT1, TULP2, TULP4, TUT4, TUT7, TVP23B, TXLNA, TXN, TXN2, TXNRD3, TYSND1, TYW1, U2AF1, U2SURP, UACA, UAP1, UAP1L1, UBA2,
UBA3, UBA6, UBAC1, UBAP2, UBAP2L, UBASH3A, UBB, UBE2A, UBE2D3, UBE2G1, UBE2J2, UBE2K, UBE2O, UBE2W, UBE3A, UBE3B, UBE3C, UBE4B, UBL3, UBN1, UBQLN1, UBR1, UBR2, UBR3, UBR5,
UBTD2, UBTF, UBXN11, UBXN2B, UBXN4, UBXN8, UCHL3, UCHL5, UCK1, UCP2, UEVLD, UFC1, UFD1, UFL1, UGGT1, UHRF1, ULBP2, ULK1, ULK2, ULK3, ULK4, UMODL1, UNC13A, UNC13B, UNC13D,
UNC50, UNC5B, UNC5C, UNC79, UNC93B1, UNCX, UNKL, UPB1, UPK3A, URB1, UROC1, USH2A, USHBP1, USO1, USP10, USP11, USP15, USP16, USP21, USP24, USP25, USP28, USP32, USP33, USP34,
USP35, USP36, USP37, USP38, USP39, USP40, USP42, USP44, USP46, USP47, USP48, USP5, USP53, USP6NL, USP9X, USP9Y, UTP18, UTP20, UTRN, UTS2, UVRAG, UVSSA, UXS1, VAMP4, VANGL2,
VAPA, VARS1, VARS2, VAT1, VAV2, VAV3, VCAM1, VCF2, VCP, VCPIP1, VDAC3, VEGFB, VEPH1, VEZF1, VGF, VGLL4, VILL, VIPAS39, VIT, VLDLR, VMA12, VMA21, VPS13B, VPS13D, VPS16,
VPS25, VPS26B, VPS28, VPS33A, VPS35, VPS39, VPS41, VPS4A, VPS52, VPS53, VPS54, VPS8, VRK2, VRK3, VSIG10, VSIG2, VSIG4, VSTM2B, VTA1, VTI1A, VWA1, VWA5A, VWA5B1, VWA7, VWA8,
VWCE, WAC, WAPL, WARS2, WASF1, WASHC2C, WASHC3, WASHC4, WASHC5, WBP1L, WBP2, WDFY1, WDFY3, WDFY4, WDR1, WDR19, WDR25, WDR27, WDR3, WDR36, WDR37, WDR4, WDR45B, WDR46, WDR47,
WDR48, WDR49, WDR5, WDR53, WDR59, WDR62, WDR72, WDR73, WDR75, WDR81, WDR86, WDR88, WDR90, WDR91, WDR97, WFDC1, WFDC10B, WFIKKN1, WHAMM, WIPF2, WIPI2, WNK3, WNT2, WNT4, WRAP73,
WSB1, WSB2, WWC1, WWC2, WWC3, WWOX, WWP1, WWP2, WWTR1, XAB2, XAF1, XBP1, XG, XIAP, XKR4, XPA, XPNPEP1, XPNPEP2, XPNPEP3, XPO1, XPO4, XPO6, XPO7, XPOT, XRCC3,
XRCC4, XRCC6, XRN1, XRN2, XYLB, YAF2, YAP1, YARS1, YARS2, YBX1, YBX3, YEATS2, YEATS4, YES1, YIPF4, YLPM1, YME1L1, YPEL2, YTHDC2, YTHDF3, YWHAB, YWHAE, YWHAZ, YY1, YY1AP1,
ZAN, ZBTB17, ZBTB18, ZBTB2, ZBTB20, ZBTB21, ZBTB22, ZBTB24, ZBTB34, ZBTB37, ZBTB38, ZC3H12B, ZC3H12D, ZC3H14, ZC3H15, ZC3H18, ZC3H7B, ZC4H2, ZCCHC2, ZCCHC24, ZCCHC4, ZCRB1, ZDBF2, ZDHHC13, ZDHHC15,
ZDHHC20, ZDHHC21, ZDHHC3, ZDHHC4, ZDHHC5, ZFAND3, ZFAS1, ZFAT, ZFC3H1, ZFHX3, ZFHX4, ZFP36L1, ZFP41, ZFP90, ZFPM2, ZFR, ZFR2, ZFX, ZFYVE16, ZFYVE28, ZIC4, ZKSCAN2, ZKSCAN4, ZMAT3, ZMIZ2,
ZMYM4, ZMYM6, ZMYND10, ZMYND8, ZNF10, ZNF106, ZNF107, ZNF121, ZNF136, ZNF141, ZNF143, ZNF148, ZNF17, ZNF185, ZNF195, ZNF202, ZNF211, ZNF215, ZNF223, ZNF225, ZNF227, ZNF23, ZNF234, ZNF236, ZNF24,
ZNF254, ZNF257, ZNF263, ZNF264, ZNF273, ZNF277, ZNF280D, ZNF282, ZNF287, ZNF292, ZNF3, ZNF300, ZNF302, ZNF304, ZNF317, ZNF318, ZNF333, ZNF33A, ZNF362, ZNF367, ZNF37A, ZNF384, ZNF385D, ZNF395, ZNF407,
ZNF423, ZNF426, ZNF441, ZNF442, ZNF475, ZNF484, ZNF485, ZNF490, ZNF491, ZNF492, ZNF493, ZNF512, ZNF518A, ZNF518B, ZNF519, ZNF521, ZNF532, ZNF543, ZNF548, ZNF554, ZNF560, ZNF566, ZNF568, ZNF57, ZNF578,
ZNF582, ZNF584, ZNF587, ZNF598, ZNF600, ZNF606-AS1, ZNF610, ZNF613, ZNF618, ZNF621, ZNF626, ZNF627, ZNF630, ZNF638, ZNF644, ZNF653, ZNF675, ZNF678, ZNF680, ZNF682, ZNF683, ZNF692, ZNF70, ZNF701, ZNF705D,
ZNF711, ZNF726, ZNF728, ZNF729, ZNF736, ZNF738, ZNF74, ZNF740, ZNF746, ZNF773, ZNF776, ZNF786, ZNF79, ZNF792, ZNF808, ZNF836, ZNF839, ZNF85, ZNF862, ZNF880, ZNF90, ZNF99, ZNFX1, ZNG1A, ZNRF3,
ZP3, ZPLD1, ZRANB1, ZRANB2, ZSCAN18, ZSCAN20, ZSCAN26, ZSCAN31, ZSWIM2, ZSWIM6, ZSWIM8, ZUP1, ZWILCH, ZYG11B, ZZEF1, ZZZ3

Disease: sarcoma
A cell type cancer that has material basis in abnormally proliferating cells derives from embryonic mesoderm.
Identifier: DOID:1115
Synonyms: connective and soft tissue neoplasm; sarcomas; tumor of soft tissue and skeleton
Parent terms: is a cell type cancer; is a Connective and Soft Tissue Neoplasms
Child terms with annotated genes: angiosarcoma (22); soft tissue sarcoma (1); bone sarcoma (90); malignant fibrous histiocytoma (4); leiomyosarcoma (18); central nervous system sarcoma (5); breast sarcoma (3); germ cell and embryonal cancer (71); small cell sarcoma (6); fibrosarcoma (16); Ewing sarcoma (15); liposarcoma (8); muscle cancer (72); clear cell sarcoma (1); spindle cell sarcoma (2); carcinosarcoma (3251); alveolar soft part sarcoma (2); uterine corpus sarcoma (1); endometrial stromal tumor (1); synovial sarcoma (11); epithelioid sarcoma (1); dendritic cell sarcoma (1); Kaposi's sarcoma (9); myeloid sarcoma (3); Phyllodes Tumor (18); Experimental Sarcoma (9); undifferentiated sarcoma (5)
